Organism: Homo sapiens
Source: Rat Genome Database disease ontology annotations (part 1 of 2)
Evidence codes: EXP inferred from experiment; HEP high-throughput expression pattern; IAGP association of genotype and phenotype; IDA direct assay; IEP expression pattern; IMP mutant phenotype; ISO sequence orthology

Genes annotated directly (355):
- NLRP1: IAGP from ClinVar PMID:25741868
- TAF15: IAGP from ClinVar; IAGP from ClinVar PMID:25741868
- RUNX3 (RUNX family transcription factor 3): IEP PMID:19827872
- MGMT: IAGP PMID:17550320
- MIR23B: EXP from CTD PMID:34418280
- LAMA5 (laminin subunit alpha 5): IAGP from ClinVar PMID:25741868
- KIF5A: IAGP from ClinVar PMID:25741868
- ARL6IP1: IAGP from ClinVar PMID:28492532
- FAT2: IAGP from ClinVar PMID:28492532
- PEX5: IAGP from ClinVar PMID:25741868
- LAT: IAGP from ClinVar PMID:25741868
- NT5C3A: IAGP from ClinVar PMID:25741868
- PRODH: IAGP from ClinVar PMID:28492532
- DCSTAMP: IAGP from ClinVar PMID:25741868
- YLPM1: IAGP from ClinVar PMID:25741868
- ATG101: disease progression, IEP PMID:35592424
- TGM1: IAGP from ClinVar PMID:10914678; IAGP from ClinVar PMID:25741868
- SMAD4: EXP from CTD PMID:22561520
- SCN8A: IAGP from ClinVar; IAGP from ClinVar PMID:25741868
- MUC4: IAGP from ClinVar; ISO PMID:19082442 | disease progression, IEP PMID:14752841
- CLCNKA: IAGP from ClinVar PMID:25741868
- NOX1: IAGP from ClinVar PMID:25741868
- MIR494: exacerbates, IMP PMID:30314946 | severity, IEP PMID:30314946
- IRF7: IAGP from ClinVar PMID:25741868
- RPGR: IAGP from ClinVar PMID:24033266
- CPLANE1: IAGP from ClinVar PMID:25741868
- BRAF: IAGP PMID:12692057
- HACD1: IAGP from ClinVar PMID:28492532
- LAMC3: IAGP from ClinVar PMID:25741868
- EPO: ISO PMID:23052842
- VPS33B: IAGP from ClinVar; IAGP from ClinVar PMID:25741868
- LSS: IAGP from ClinVar PMID:17576681
- HADHB (hydroxyacyl-CoA dehydrogenase trifunctional multienzyme complex subunit beta): IAGP from ClinVar PMID:25741868
- PKD1: IAGP from ClinVar; IAGP from ClinVar PMID:25741868
- CYP24A1: HEP PMID:23375797
- ZFYVE27: IAGP from ClinVar PMID:16826525
- HIRA: IAGP from ClinVar PMID:25741868
- REG1A: susceptibility, IEP PMID:11343228
- TTR: IEP PMID:18275060
- MUC2: IEP PMID:11680592
- STRA6: IAGP from ClinVar PMID:25741868
- KCND2: EXP from CTD PMID:34418280
- MTTP: IAGP from ClinVar; IAGP from ClinVar PMID:25741868
- COG2: IAGP from ClinVar PMID:25741868
- TRPV4 (transient receptor potential cation channel subfamily V member 4): IAGP from ClinVar PMID:25741868
- HEY1: IAGP from ClinVar PMID:25741868
- PNPLA6: IAGP from ClinVar PMID:28492532
- COASY: IAGP from ClinVar PMID:25741868
- MYH7: IAGP from ClinVar PMID:24033266
- IKBKB: IAGP from ClinVar; IAGP from ClinVar PMID:25741868
- NBAS: IAGP from ClinVar PMID:25741868
- COL6A3: IAGP from ClinVar PMID:18414213
- CEP63: IAGP from ClinVar; IAGP from ClinVar PMID:18414213
- GOLIM4: IAGP from ClinVar PMID:25741868
- NDRG1: IAGP from ClinVar PMID:25741868
- JAK3: IAGP from ClinVar PMID:25741868
- TSC1: IAGP from ClinVar PMID:25741868
- KRAS: EXP from CTD PMID:22561520
- MMP2: ISO PMID:15213623 | disease progression, IEP PMID:19629755
- TMEM126A: IAGP from ClinVar PMID:25741868
- NOS2: EXP from CTD PMID:16818635; IEP PMID:16094703
- OFD1: IAGP from ClinVar PMID:25741868
- MUC3A: IEP PMID:11680592
- DMGDH: IAGP from ClinVar PMID:25741868
- MSLN: EXP from CTD PMID:14576474
- DNASE1L3: IAGP from ClinVar PMID:25741868
- ERBB2: EXP from CTD PMID:16818635
- TRRAP: IAGP from ClinVar; IAGP from ClinVar PMID:25741868
- IDH1: EXP from CTD PMID:24185509
- PREX2: sexual dimorphism, IAGP PMID:28000796
- CA8: IAGP from ClinVar PMID:25741868
- PBRM1: EXP from CTD PMID:24185509; IAGP from ClinVar
- KMT2C: EXP from CTD PMID:22561520; IAGP from ClinVar
- TOR1AIP1: IAGP from ClinVar PMID:25741868
- KARS1: IAGP from ClinVar PMID:25741868
- KATNIP: IAGP from ClinVar PMID:25741868
- RIGI (RNA sensor RIG-I): IAGP from ClinVar PMID:25741868
- STAT3: IAGP from ClinVar; IAGP from ClinVar PMID:25741868
- TNC: IAGP from ClinVar | severity, ISO PMID:20816680
- FAM66C: EXP from CTD PMID:34418280
- OSBPL2: IAGP from ClinVar; IAGP from ClinVar PMID:24033266
- RASSF8: disease progression, IEP PMID:31687280
- ACOT9: IAGP from ClinVar; IAGP from ClinVar PMID:25741868
- NR1H4: disease progression, ISO PMID:24255171
- VPS13A: IAGP from ClinVar; IAGP from ClinVar PMID:28492532
- SNX10: IAGP from ClinVar PMID:25741868
- OSBP2: IEP PMID:21763455
- NDUFS4 (NADH:ubiquinone oxidoreductase subunit S4): IAGP from ClinVar PMID:28492532
- ASPH: IDA PMID:21898484
- SACS: IAGP from ClinVar PMID:19779133
- CACNA1S: IAGP from ClinVar PMID:25741868
- PALB2 (partner and localizer of BRCA2): IAGP from ClinVar PMID:17200668
- USP9X: IAGP from ClinVar; IAGP from ClinVar PMID:25741868
- NUP205: IAGP from ClinVar PMID:25741868
- TAP1: IAGP from ClinVar PMID:24033266
- SNAP25: IAGP from ClinVar PMID:25741868
- TGFB1: ISO PMID:12632524 | disease progression, IEP PMID:16083599
- DNAJC21: IAGP from ClinVar PMID:25741868
- PKHD1: IAGP from ClinVar PMID:25741868
- EIF2AK4: IAGP from ClinVar PMID:28492532
- GSDME: IAGP from ClinVar PMID:25741868
- ABCC2 (ATP binding cassette subfamily C member 2): susceptibility, IAGP PMID:19451719
- MUC6: IEP PMID:10209489
- PES1: EXP from CTD PMID:34845814
- TCOF1: IAGP from ClinVar PMID:25741868
- SCN2A: IAGP from ClinVar PMID:25741868
- CTPS1 (CTP synthase 1): IAGP from ClinVar PMID:25741868
- RET: IAGP from ClinVar PMID:25741868
- MMAB: IAGP from ClinVar PMID:25741868
- ENG: IAGP from ClinVar PMID:24033266
- HPD: IAGP from ClinVar PMID:25741868
- NUP155: IAGP from ClinVar; IAGP from ClinVar PMID:25741868
- MYMK (myomaker, myoblast fusion factor): IAGP from ClinVar PMID:25741868
- CEP120: IAGP from ClinVar PMID:28492532
- FGF2: IEP PMID:11478488
- EZH2 (enhancer of zeste 2 polycomb repressive complex 2 subunit): disease progression, IAGP PMID:24179546
- MYRF: IAGP from ClinVar PMID:25741868
- PHEX: IAGP from ClinVar PMID:25741868
- TP53: EXP from CTD PMID:22561520; ISO from CTD PMID:16818635
- COL4A2: IAGP from ClinVar PMID:25741868
- P3H1: IAGP from ClinVar PMID:25741868
- HGF: IEP PMID:16974053; ISO PMID:10827151
- COQ8A: IAGP from ClinVar PMID:25741868
- KRT7: IEP PMID:18393293
- SOX2: disease progression, IEP PMID:31687280
- OTOGL: IAGP from ClinVar PMID:24033266
- DPYD: IAGP from ClinVar PMID:10071185
- IL1R2: disease progression, IEP PMID:31687280
- PRKACB: EXP from CTD PMID:26258846
- PGM2: IAGP from ClinVar PMID:25741868
- PKD1L1 (polycystin 1 like 1, transient receptor potential channel interacting): IAGP from ClinVar PMID:25741868
- ITPR1: IAGP from ClinVar PMID:28492532
- TGFBR2 (transforming growth factor beta receptor 2): ISO PMID:12632524
- OGG1: disease progression, IAGP PMID:11260864; IAGP PMID:11866974
- SLC22A14: IAGP from ClinVar PMID:25741868
- SERPINA1: IAGP from ClinVar PMID:10194472
- IDH2: EXP from CTD PMID:24185509
- PTGS1: IAGP from ClinVar PMID:25741868
- ADA2: IAGP from ClinVar PMID:25741868
- SMARCAL1: IAGP from ClinVar; IAGP from ClinVar PMID:25741868
- COL9A3: IAGP from ClinVar PMID:25741868
- ANK2: IAGP from ClinVar; IAGP from ClinVar PMID:25741868
- TUBGCP4: IAGP from ClinVar PMID:28492532
- UGT1A9: IEP PMID:9230212
- SZT2: IAGP from ClinVar PMID:25741868
- ELAC2: IAGP from ClinVar PMID:28492532
- TNFAIP3: severity, IEP PMID:26485275
- SYT2: IAGP from ClinVar PMID:25741868
- GSN: IAGP from ClinVar PMID:25741868
- GRHL2: IAGP from ClinVar PMID:24033266
- GBF1: IAGP from ClinVar PMID:25741868
- WDR72: IAGP from ClinVar; IAGP from ClinVar PMID:25741868
- RNF39: disease progression, IEP PMID:31687280
- APOA1: IEP PMID:19486127
- CAPN3: IAGP from ClinVar PMID:10330340
- LAMC1 (laminin subunit gamma 1): IAGP from ClinVar; IAGP from ClinVar PMID:25741868
- SETD5: IAGP from ClinVar; IAGP from ClinVar PMID:25741868
- PTGS2: EXP from CTD PMID:16818635; IAGP from ClinVar; IEP PMID:19621664
- NRXN2 (neurexin 2): IAGP from ClinVar PMID:25741868
- PTS: IAGP from ClinVar PMID:28492532
- MYH11: IAGP from ClinVar PMID:25741868
- PEG3: EXP from CTD PMID:22561520
- C1QC: IAGP from ClinVar PMID:25741868
- MED13L: IAGP from ClinVar PMID:25741868
- SYNPO: IAGP from ClinVar; IAGP from ClinVar PMID:28492532
- MDM2: IAGP from ClinVar | disease progression, IEP PMID:15619210
- RAB3GAP2: IAGP from ClinVar PMID:25741868
- USH2A: IAGP from ClinVar PMID:24033266
- PPIB: IAGP from ClinVar PMID:25741868
- SOX17: severity, ISO PMID:20816680
- GSTM1: IAGP PMID:24049014
- PAWR: IEP PMID:20724592
- TNXB: IAGP from ClinVar PMID:24033266
- FASLG: IDA PMID:11029528
- FSCN1: disease progression, IEP PMID:19721413
- CST1: IAGP from ClinVar | disease progression, IEP PMID:31687280
- FGD4: IAGP from ClinVar; IAGP from ClinVar PMID:25741868
- VPS13C: IAGP from ClinVar; IAGP from ClinVar PMID:25741868
- PC: IAGP from ClinVar PMID:23973720
- THBS1: IDA PMID:12213730; IEP PMID:16465407 | disease progression, IEP PMID:11927969
- SLC7A5: disease progression, IEP PMID:25475870 | treatment, IMP PMID:24131658; IMP PMID:28347255
- MKI67: IAGP from ClinVar | disease progression, IEP PMID:12903495
- NEO1: IAGP from ClinVar; IAGP from ClinVar PMID:25741868
- ACBD5: IAGP from ClinVar PMID:25741868
- ROBO2: EXP from CTD PMID:22561520
- SLC16A1: IAGP from ClinVar PMID:25741868
- CASZ1: IAGP from ClinVar PMID:25741868
- EFTUD2: IAGP from ClinVar; IAGP from ClinVar PMID:25741868
- FIG4: IAGP from ClinVar PMID:25741868
- CASK: IAGP from ClinVar; IAGP from ClinVar PMID:25741868
- MTHFR: susceptibility, IAGP PMID:17201138
- WNT9A: disease progression, IEP PMID:31687280
- ALDH7A1 (aldehyde dehydrogenase 7 family member A1): IAGP from ClinVar; IAGP from ClinVar PMID:25741868
- PSTPIP1: IAGP from ClinVar PMID:28492532
- NFKB2: IAGP from ClinVar PMID:24033266
- SERPINA7: IAGP from ClinVar PMID:25741868
- CDK5RAP2: IAGP from ClinVar; IAGP from ClinVar PMID:25741868
- CTNND2: IAGP from ClinVar PMID:25741868
- SORD: IAGP from ClinVar PMID:25741868
- MUC16: IEP PMID:1653472
- SLC5A5: EXP from CTD PMID:17408651
- SCARB1: IAGP from ClinVar PMID:25741868
- LIG1: IAGP from ClinVar PMID:24033266
- PRSS2: IEP PMID:8621252
- SP110: IAGP from ClinVar; IAGP from ClinVar PMID:25741868
- MORC2: IAGP from ClinVar PMID:17576681
- APC: IAGP from ClinVar; IAGP PMID:10212000; IDA PMID:15467712
- TRIP11: IAGP from ClinVar; IAGP from ClinVar PMID:25741868
- TIA1: IAGP from ClinVar PMID:25741868
- KAT2B: IAGP from ClinVar PMID:25741868
- FAT1: IAGP from ClinVar; IAGP from ClinVar PMID:25741868
- TSC2: IAGP from ClinVar; IAGP from ClinVar PMID:24033266
- ARHGAP24: IAGP from ClinVar PMID:28492532
- NSUN2: IAGP from ClinVar PMID:28492532
- PTPRO: IAGP from ClinVar; IAGP from ClinVar PMID:25741868
- ALB: disease progression, IDA PMID:17545000; IEP PMID:10776430; IEP PMID:20431764
- PIR: disease progression, IEP PMID:31687280
- MYO3A: IAGP from ClinVar PMID:24033266
- PRKACA: EXP from CTD PMID:26258846
- ACTN4: IAGP from ClinVar PMID:25741868
- TRIO: IAGP from ClinVar PMID:25741868
- PPP3CA: IAGP from ClinVar | disease progression, IEP PMID:31687280
- PANX2: disease progression, IEP PMID:31687280
- PRSS56 (serine protease 56): disease progression, IEP PMID:31687280
- KIT: disease progression, IEP PMID:31687280
- RAPSN: IAGP from ClinVar PMID:25741868
- PIEZO2: IAGP from ClinVar; IAGP from ClinVar PMID:25741868
- GSTP1: IDA PMID:15467712 | treatment, IMP PMID:12805482
- ACVRL1: IAGP from ClinVar PMID:25741868
- STT3A: IAGP from ClinVar PMID:25741868
- MIR192: IEP PMID:26456596
- CACNA1H (calcium voltage-gated channel subunit alpha1 H): IAGP from ClinVar PMID:25741868
- SEC24D: IAGP from ClinVar; IAGP from ClinVar PMID:25741868
- NCAM1: IEP PMID:12031086
- MYH14: IAGP from ClinVar PMID:24033266
- SLC5A1: IAGP from ClinVar; IAGP from ClinVar PMID:24033266
- MOCS1: IAGP from ClinVar PMID:28492532
- TEK: IAGP from ClinVar PMID:25741868
- SYNE1: IAGP from ClinVar; IAGP from ClinVar PMID:25741868
- MAPK8IP3: IAGP from ClinVar PMID:25741868
- SLC4A4: disease progression, IEP PMID:31687280
- HNF1B: EXP from CTD PMID:39887605
- IL4R (interleukin 4 receptor): IEP PMID:18798553
- CHRNG: IAGP from ClinVar PMID:28492532
- CYCS: IAGP from ClinVar; IDA PMID:19788692
- MIR21: IEP PMID:26456596
- HDAC6: IEP PMID:23370327
- TNNT1: IAGP from ClinVar PMID:25741868
- CLPB: IAGP from ClinVar PMID:25741868
- EPS8: IAGP from ClinVar PMID:24033266
- SLC52A3: IAGP from ClinVar PMID:25741868
- USH1C: IAGP from ClinVar PMID:25741868
- ADRB2: IEP PMID:16292515
- GALNS: IAGP from ClinVar PMID:25741868
- CBLIF: IAGP from ClinVar PMID:25741868
- TMC1: IAGP from ClinVar PMID:28492532
- POLR3A: IAGP from ClinVar; IAGP from ClinVar PMID:25741868
- GRIN2A: IAGP from ClinVar PMID:28492532
- DEPDC5 (DEP domain containing 5, GATOR1 subcomplex subunit): IAGP from ClinVar PMID:25741868
- IKZF1: IAGP from ClinVar PMID:25741868
- RELN: IAGP from ClinVar PMID:28492532
- PIGN: IAGP from ClinVar; IAGP from ClinVar PMID:25741868
- XDH: IAGP from ClinVar; IAGP from ClinVar PMID:25741868
- ADAMTS10: IAGP from ClinVar PMID:25741868
- GCKR: IAGP from ClinVar PMID:28492532
- LYST: IAGP from ClinVar; IAGP from ClinVar PMID:24033266
- GNAS: EXP from CTD PMID:22561520; IAGP from ClinVar PMID:25741868 | disease progression, IAGP PMID:17356712
- SLC39A7: IAGP from ClinVar PMID:25741868
- VHL: IAGP from ClinVar PMID:17024664
- PPIA (peptidylprolyl isomerase A): ameliorates, IMP PMID:21871105
- UBA1: IAGP from ClinVar PMID:25741868
- PARK7: IAGP from ClinVar PMID:25741868
- WDR36 (WD repeat domain 36): IAGP from ClinVar; IAGP from ClinVar PMID:28492532
- FGFR2: EXP from CTD PMID:26258846; IAGP from ClinVar PMID:11781872
- ARID1A: EXP from CTD PMID:24185509; IAGP from ClinVar
- FLAD1: IAGP from ClinVar PMID:25741868
- PHGDH: IAGP from ClinVar PMID:25741868
- MUC5B: IEP PMID:11680592
- BIRC6: ameliorates, HEP PMID:31964418
- CYB5A: IAGP from ClinVar PMID:25741868
- PIGA: IAGP from ClinVar PMID:10087994
- PGAP1: IAGP from ClinVar; IAGP from ClinVar PMID:25741868
- CDKN2A (cyclin dependent kinase inhibitor 2A): onset, IEP PMID:15619210
- CD101: IAGP from ClinVar PMID:25741868
- AUH: IAGP from ClinVar; IAGP from ClinVar PMID:25741868
- NAT2: IAGP PMID:15901993
- PAFAH1B1: IAGP from ClinVar PMID:25741868
- MMP9: IEP PMID:15213623; IEP PMID:16463672; ISO PMID:15213623
- EGFR: EXP from CTD PMID:17341899
- EIF2B3: IAGP from ClinVar; IAGP from ClinVar PMID:25741868
- PHYH (phytanoyl-CoA 2-hydroxylase): IAGP from ClinVar PMID:25741868
- SYN1: IAGP from ClinVar PMID:26467025
- NFATC1: IAGP from ClinVar PMID:25741868
- PI4KA: IAGP from ClinVar; IAGP from ClinVar PMID:25741868
- BAP1 (BRCA1 associated deubiquitinase 1): EXP from CTD PMID:24185509
- FREM1 (FRAS1 related extracellular matrix 1): IAGP from ClinVar PMID:25741868
- COL1A2: IAGP from ClinVar PMID:25741868
- RARS2: IAGP from ClinVar; IAGP from ClinVar PMID:25741868
- GSR: IAGP from ClinVar PMID:25741868
- CLCN2: IAGP from ClinVar PMID:25741868
- ABCA1 (ATP binding cassette subfamily A member 1): IAGP from ClinVar; IAGP from ClinVar PMID:10431237
- PRRG4: disease progression, IEP PMID:31687280
- MET: IAGP from ClinVar PMID:25741868 | disease progression, IEP PMID:16818635; ISO PMID:14656942
- ANXA8: IEP PMID:19376120
- SPAST: IAGP from ClinVar PMID:25741868
- UCHL1: IAGP from ClinVar PMID:25741868
- PMS2 (PMS1 homolog 2, mismatch repair system component): IAGP from ClinVar PMID:25741868; IAGP from ClinVar PMID:28492532
- NAGPA: IAGP from ClinVar; IAGP from ClinVar PMID:25741868
- INS (insulin): disease progression, IEP PMID:31687280
- ANKRD1: IAGP from ClinVar PMID:19608031
- RNF43: EXP from CTD PMID:22561520 | exacerbates, IAGP PMID:22561520
- TFG: IAGP from ClinVar PMID:25741868
- DNAH5: IAGP from ClinVar; IAGP from ClinVar PMID:25741868
- RPN2: IAGP from ClinVar PMID:25741868
- AKAP9: IAGP from ClinVar PMID:28492532
- MAP3K6: IAGP from ClinVar PMID:25741868
- DNMT1: IAGP from ClinVar PMID:25741868
- CXCL8: IAGP from ClinVar PMID:18550579
- ALOX5: IEP PMID:18507031
- TMEM67: IAGP from ClinVar; IAGP from ClinVar PMID:16199547
- LPL: IAGP from ClinVar PMID:25741868
- SLC60A1 (solute carrier family 60 member 1): disease progression, IEP PMID:31687280
- PTEN: EXP from CTD PMID:27022031; ISO PMID:23376645
- MUC1: IEP PMID:19055478; IEP PMID:19260467; ISO PMID:15213623; 1 more | disease progression, IEP PMID:19639217
- ANKRD11: IAGP from ClinVar PMID:25741868
- OSBPL7: IEP PMID:21763455
- PDGFRB: IAGP from ClinVar PMID:25741868
- KANK1: IAGP from ClinVar; IAGP from ClinVar PMID:25741868
- ANXA2: IAGP from ClinVar | disease progression, IEP PMID:20493868
- CBS: IAGP from ClinVar PMID:25741868
- DHODH: IAGP from ClinVar PMID:25741868
- EGF (epidermal growth factor): IAGP from ClinVar PMID:25741868
- NOTCH1: IAGP from ClinVar; IEP PMID:15887117
- SLC17A5: IAGP from ClinVar; IAGP from ClinVar PMID:25741868
- DCTN1: IAGP from ClinVar PMID:19506225
- SOCS3: severity, IEP PMID:26485275
- FBLN5: IAGP from ClinVar PMID:25741868
- LRBA: IAGP from ClinVar; IAGP from ClinVar PMID:28492532
- CP: IAGP from ClinVar PMID:25741868; IAGP from ClinVar PMID:28492532

Disease: cholangiocarcinoma
A bile duct adenocarcinoma that has material basis in bile duct epithelial cells.
Identifier: DOID:4947
Synonyms: adult primary cholangiocarcinoma; adult primary cholangiocellular carcinoma; cholangiocarcinomas; Cholangiocellular Carcinoma; cholangiocellular carcinomas; cholangiosarcoma
Parent terms: is a bile duct adenocarcinoma
Child terms with annotated genes: extrahepatic bile duct carcinoma (5); intrahepatic cholangiocarcinoma (33)
